Organism: Homo sapiens
Source: Enrichr library Cancer Cell Line Encyclopedia
Set type: genes highly expressed in a cancer cell line relative to other lines
Resource: https://portals.broadinstitute.org/ccle/home

Genes (76):
C10orf55 HTR2C LOC148189 ANKRD2 CLDN9 PTPRR LOC100507218 RARRES2 LHCGR FOLR1 MUC16 SLIT2-IT1 RNF217-AS1 RAD21-AS1 CGRRF1 SPOCK2 CRYBA1 LHFPL3 EMX2OS EMX2 SLC27A6 RBP7 PLSCR2 FLJ13224 FER1L6-AS1
LOC645431 PCDH19 LRRIQ3 LOC100652951 LRRN1 CFAP126 FLG FAT3 MAP1LC3C KCNE1 MT1M CTAGE11P FGF18 MT1G KLRF1 LPP-AS2 SPON1 ENGASE PDE1A PARD3B KLK5 LEKR1 LOC100271832 LOC100288198 LOC254312
CCDC89 NEBL MAL LOC100192378 RAPGEF3 SYCE1L MMP12 KCNK15 CST6 SNORA71B ST6GAL2 LOC100302650 SMOC2 CLIC5 RAI2 DNAI4 DYDC1 CCN6 DOK7 MLYCD GARIN4 ZXDA LOC100507466 AJAP1 NPFFR2
SOX17

Gene set: JHOS2 OVARY
